Relations of Homo sapiens S1PR4 in MSigDB transcription factor motif sets, through Pathway Commons

S1PR4 has its expression controlled by ELF1; ETS2; MAZ; PAX4.